# GOBP_NEGATIVE_REGULATION_OF_CD4_POSITIVE_ALPHA_BETA_T_CELL_DIFFERENTIATION

Organism: Homo sapiens
Source: MSigDB 2026.2.Hs, GO biological process

negative regulation of CD4-positive, alpha-beta T cell differentiation

Members (21):
ANXA1, ASCL2, CBFB, CD69, FOXP3, HMGB1, IL2, JAK3, LGALS1, LOXL3, RC3H1, RC3H2, RUNX1, RUNX3, SMAD7, SOCS5, STAT5A, TBX21, TNFSF18, TNFSF4, ZC3H12A

Exact source: GO:0043371
